terpene biosynthetic process
Xenopus laevis, Gene Ontology annotations

The chemical reactions and pathways resulting in the formation of terpenes, any of a large group of hydrocarbons made up of isoprene units.

Identifier: GO:0046246
Synonyms: terpene anabolism; terpene biosynthesis; terpene formation; terpene synthesis
Parent terms: is a isoprenoid biosynthetic process; is a terpene metabolic process; is a hydrocarbon biosynthetic process
Aspect: biological process
Evidence codes: IEA electronic annotation

Genes annotated directly (1):
- ndufaf6.L (NADH:ubiquinone oxidoreductase complex assembly factor 6 L homeolog): acts upstream of or within, IEA
